# Thiamine Metabolism Dysfunction Syndrome 5 (Episodic Encephalopathy Type)

Organism: Rattus norvegicus
Source: Rat Genome Database disease ontology annotations
Evidence codes: ISO sequence orthology

Genes annotated directly (1):
- Tpk1 (thiamin pyrophosphokinase 1): ISO from OMIM; ISO from ClinVar PMID:16199547

Identifier: DOID:9003549
Synonyms: CHILDHOOD ENCEPHALOPATHY DUE TO THIAMINE PYROPHOSPHOKINASE DEFICIENCY; episodic encephalopathy due to thiamine pyrophosphokinase deficiency; THMD5; TPK1-RELATED CONDITION
Parent terms: is a inherited metabolic disorder; is a Metabolic Brain Diseases
